Organism: Caenorhabditis elegans
Source: WormEnrichr library Coexpression Predicted GO Molecular Function 2018
Set type: genes predicted for the term from their co-expression with genes already linked to it

Genes (54):
mdt-8, gtf-2H3, ssup-72, F55A11.4, ari-1.4, cyb-2.2, taf-13, lsm-1, spt-4, exos-3, let-49, arl-5, F56D2.2, pdr-1, pgs-1, F45G2.9, F10E9.4, exo-3, psf-1, pold-2, dscc-1, tsp-12, C49H3.4, psf-2, taf-11.3,
Y38A10A.7, C25H3.3, rpb-4, sut-6, djr-1.1, rad-51, mxl-1, rfc-3, rei-1, sir-2.4, mcm-10, tbp-1, hop-1, slx-1, eri-1, mdt-20, C01G5.5, mals-1, rpb-9, ska-1, cyn-10, rpb-3, F44B9.8, tdpt-1, ccnk-1,
lin-54, pmlr-1, aos-1, B0207.6

Set: tRNA-specific ribonuclease activity (GO:0004549)
